Organism: Homo sapiens
Source: Enrichr library Rare Diseases GeneRIF Gene Lists
Set type: genes associated with a disease
Resource: https://www.ncbi.nlm.nih.gov/gene/about-generif

Genes (12):
SNAI2 SPRED1 RAB27A SOX10 MITF MLPH PDGFRA KIT EDN3 UNC13D PAX3 EDNRB

Gene set: Piebaldism
